Disease: ACTH-independent macronodular adrenal hyperplasia 2
Species: Homo sapiens
Database: Rat Genome Database disease ontology annotations
Description: An ACTH-independent macronodular adrenal hyperplasia that has material basis in a combination of autosomal dominant and second hit somatic mutation in the ARMC5 gene on chromosome 16p11.2.
Identifier: DOID:0111624
Synonyms: AIMAH2; macronodular adrenal hyperplasia 2; primary macronodular adrenal hyperplasia
Parent terms: is a ACTH-independent macronodular adrenal hyperplasia; is a Cushing Syndrome
Evidence codes: IAGP association of genotype and phenotype

Genes annotated directly (1):
- ARMC5 (armadillo repeat containing 5): IAGP from ClinVar; IAGP from OMIM; IAGP from ClinVar PMID:24283224; 7 more
